Set: T3M4
Species: Homo sapiens
Database: Enrichr library NCI-60 Cancer Cell Lines
Set type: genes highly expressed in a cancer cell line relative to other lines
Resource: http://biogps.org/downloads/

Genes (290):
AAK1 ABCB6 ADAM8 ADRB2 AGRN ALOX12 ANO1 AP3S1 AREG ARG2 ARHGEF16 ARHGEF4 ARL4D ASCL1 ATG12 ATP11A ATXN7L1 AUH B3GNT3 B4GALT1 B4GALT5 BAIAP2 BAK1 BAZ2A BCR
BHLHE40 BICD2 BLCAP BMAL2 CALB1 CALM3 CAMK2A CAMSAP2 CAPN1 CASP1 CAV2 CBLC CBX4 CBX8 CCNF CCR8 CDK9 CEP250 CLDN1 CLTA CNOT3 COL17A1 CORO2A CSNK1E CSTA
CTDSP2 DBP DDIT3 DDIT4 DDX60 DGKA DIAPH1 DNAJC3 DSG3 DST EFHD2 EFNB1 EGFR EHD4 EHF ELMO3 EML2 EPHA2 EPHB4 EPN2 EPPK1 ERF ESD ESRRA ETS2
F11R FANCA FBXO46 FEM1B FER1L4 FEZ1 FGFR3 FLNB FOXK2 FPGS FSCN1 FST FXR1 FXYD3 FZR1 GFER GHRHR GJB3 GJB5 GLE1 GMEB2 GML GOLGA2 GPN3 GPR153
GPX3 GRB7 GTF2A1 H4C7 HBEGF HCAR3 HDC HES2 HEYL HMGA1 HNRNPUL2 HS3ST1 HSDL2 HSPBP1 ID1 IL1A IL4R INAVA INVS IRF6 IRX4 ISG15 ITCH ITGA2 ITGA6
ITGB4 ITPR3 JADE2 JUNB JUP KCNK1 KCNN4 KDM7A KLF3 KLF4 KLF5 KLHL36 KMT2D KRT14 KRT17 KRT36 KRT6A KRT6B KYAT1 LINC00216 LPAR3 LPCAT4 LY6D MBNL1 MC4R
MCCC2 MCL1 MEF2D MET MFN2 MICALL1 MINK1 MLF1 MMP27 MMRN2 MPZL2 MTAP MXD1 MYO1B N4BP1 NAA80 NAB1 NEK2 NET1 NHERF2 NLRP2 OASL ODF2 OR1F1 OSBP2
OSTF1 PCDH1 PCIF1 PDCL PDGFA PDK2 PDPN PDZD2 PHLDA1 PKP3 PLAUR PLCH2 PLD1 PLEKHH3 PLK3 PLXNA1 PNPO PPL PPP1R37 PPP4R4 PRDM10 PRKAA1 PRKD2 PRPF4 PTBP3
PTCRA PTGES2 PTGS1 PTK6 PXN QPCTL RAPGEFL1 RBMS2 RECQL5 REM1 RHOD RIGI RIN1 RMI1 RNF19B ROM1 RPS6KA1 RPS6KA4 RTN2 RUNX1 RXRA SAMD9 SBNO1 SEC14L2 SEMA3B
SERPINB1 SERPINB9 SFN SH2D3A SH3BP1 SHB SIAH2 SLC12A6 SLC16A3 SLC25A10 SLC25A22 SLC7A5 SMTN SOHLH2 SOX13 SOX15 SP1 SPDEF SPOUT1 SQOR SRP72 SRY SSH1 SSH3 STRN4
STX16 TAF1A TBL1XR1 TES THBD TICAM1 TINAGL1 TIPARP TMEM156 TMEM184B TNFAIP1 TNIP1 TNNT3 TNS4 TOR4A TP63 TPBG TRAF4 TRIM29 TRIP10 TSC22D2 TUBB1 TUBGCP3 TULP1 TYMP
UCHL3 ULBP2 VASP VAV2 VEGFA WASF2 XCL1 XIAP ZBTB17 ZBTB43 ZC3H12A ZC3HAV1 ZNF143 ZNF771 ZNF787
